protein heterodimerization activity
Canis lupus familiaris, Gene Ontology annotations

Binding to a nonidentical protein to form a heterodimer.

Identifier: GO:0046982
Parent terms: is a protein dimerization activity
Aspect: molecular function
Evidence codes: IBA biological aspect of ancestor; IEA electronic annotation; ISS sequence or structural similarity

Genes annotated directly (5):
- DDIT3 (DNA damage inducible transcript 3): enables, IBA; IEA
- DUOX1 (dual oxidase 1): enables, ISS; IEA
- KCNB2 (potassium voltage-gated channel subfamily B member 2): enables, ISS
- KRT1 (keratin 1): enables, ISS
- NR4A1 (nuclear receptor subfamily 4 group A member 1): enables, ISS

Genes annotated directly: enables, IEA (188):
A0A8I3N4M9, A0A8I3NBW8, A0A8I3NEW3, A0A8I3NGE8, A0A8I3NV88, A0A8I3NWA6, A0A8I3NXI1, A0A8I3NZV6, A0A8I3PE27, A0A8I3PLP3, A0A8I3PMM4, A0A8I3PS44, A0A8I3PWE4, A0A8I3PWM3, A0A8I3PWQ3, A0A8I3Q3X7, A0A8I3Q8U2, A0A8I3RZF2, A0A8I3S8M0, ABCG4, ABCG5, ABCG8, ABTB2, ABTB3, ADD2,
AGTR1, AHR, APOA2, ARNT, ATF2, ATF3, ATF4, ATF6, BCL2, BHLHE40, BHLHE41, BUD23, CAV1, CD247, CENPA, CENPS, CENPT, CENPW, CHRAC1, CHUK, CREB3L3, DGKD, DR1, DRAP1, EPAS1,
ERBB3, EXT1, FBXO7, FZD4, FZD9, GCA, GPHB5, GTF2A1, H2AC1, H2AC13, H2AC14, H2AC15, H2AC16, H2AC19, H2AC21, H2AC25, H2AC4, H2AC6, H2AC9, H2AJ, H2AX, H2AZ1, H2AZ2, H2BC15, H2BC2,
H2BC21, H2BC26, H2BC3, H2BK1, H2BL1, H3C4, HEXA, HIF1A, HIP1, HIP1R, HLF, IKBKB, IKBKG, IKZF3, IL12A, IL12B, IL17F, IRAK1, IRAK2, ITGA3, JAM3, KATNA1, KATNB1, KCNK12, KCNK13,
KCNK16, KCNK3, KCNK9, KRT25, LOC102157138, LOC119864260, LOC119867697, LOC119868496, LOC119868799, LOC119877881, LOC119877882, LOC611989, LOC612779, MACROH2A1, MACROH2A2, MAPK6, MEF2A, METTL3, MICU1, MICU2, MICU3, MIGA2, MLXIPL, MTTP, NAE1,
NEUROD2, NFYB, NFYC, NOLC1, NPAS1, NPAS4, NR4A2, P4HB, PEF1, PHB1, PIK3R2, POLE3, POLE4, PPP2CA, PRMT5, PSMF1, RRAGA, RRAGC, RRAGD, SDCBP2, SIM2, SLC3A1, SLC3A2, SLC51A, SLC51B,
SLC7A8, SLC7A9, SMC1A, SMC3, SOS1, SOS2, SRI, SUPT3H, SUPT4H1, SUPT7L, TAF11, TAF12, TAF3, TAF4, TAF4B, TAF6, TAF6L, TAF7, TAF8, TAF9, TAF9B, TCOF1, TENM1, TENM2, TENM3,
TENM4, TFAP2B, TFEB, TLR4, TRMT112, UBA2, USF1, USF2, VAPB, XBP1, ZHX1, ZHX2, ZHX3

Genes annotated directly: enables, IEA; ISS (5):
TCF4, MCL1, ADRA1A, KRT10, ADRA1B
